Cell type: T helper 2(Th2) cell, Lymph node, Hodgkin Lymphoma
Species: Homo sapiens
Database: CellMarker 2.0
Cell Ontology: CL:0000546
Papers: Single-Cell Transcriptome Analysis Reveals Disease-Defining T-cell Subsets in the Tumor Microenvironment of Classic Hodgkin Lymphoma. Cancer discovery 2019 (PMID 31857391)
Tissue: Lymph node
Condition: Hodgkin Lymphoma

Marker genes (4):
- IL13 (interleukin 13): experiment (PMID 31857391)
- PTGDR2 (prostaglandin D2 receptor 2): reported as CRTH2; experiment (PMID 31857391)
- IL4 (interleukin 4): experiment (PMID 31857391)
- GATA-3: experiment (PMID 31857391)
